Disease: autosomal dominant progressive external ophthalmoplegia 1
Species: Danio rerio
Database: Alliance of Genome Resources disease annotations
Description: A chronic progressive external ophthalmoplegia that has material basis in heterozygous mutation in the POLG gene on chromosome 15q26.1.
Identifier: DOID:0111521
Synonyms: PEOA1; progressive external ophthalmoplegia with mitochondrial DNA deletions, autosomal dominant, 1
Parent terms: is a autosomal dominant disease; is a chronic progressive external ophthalmoplegia
Evidence codes: IEA electronic annotation

Associated genes (1):
- polg (polymerase (DNA directed), gamma): implicated via orthology, IEA based on POLG (Hsa)
